# extrinsic component of presynaptic endocytic zone membrane

Organism: Gallus gallus
Source: Gene Ontology annotations
Aspect: cellular component
Evidence codes: IBA biological aspect of ancestor; IEA electronic annotation

The component of the presynaptic endocytic zone membrane consisting of gene products and protein complexes that are loosely bound to one of its surfaces, but not integrated into the hydrophobic region.

Genes annotated directly (4):
- PICALML (phosphatidylinositol binding clathrin assembly protein like): is active in, IBA
- PICALM (phosphatidylinositol binding clathrin assembly protein): is active in, IBA
- SNAP91 (synaptosome associated protein 91): is active in, IBA
- DNAJC6 (DnaJ heat shock protein family (Hsp40) member C6): is active in, IEA

Identifier: GO:0098894
Parent terms: is a extrinsic component of presynaptic membrane; part of presynaptic endocytic zone membrane
